Disease: Arteriovenous Fistula
Species: Homo sapiens
Database: Rat Genome Database disease ontology annotations
Description: An abnormal direct communication between an artery and a vein without passing through the CAPILLARIES. An A-V fistula usually leads to the formation of a dilated sac-like connection, arteriovenous aneurysm. The locations and size of the shunts determine the degree of effects on the cardiovascular functions such as BLOOD PRESSURE and HEART RATE.
Identifier: DOID:9005605
Synonyms: Arteriovenous Aneurysm; Arteriovenous Fistulas
Parent terms: is a arteriovenous malformation; is a Vascular Fistula
Child terms with annotated genes: Angiokeratoma Corporis Diffusum with Arteriovenous Fistulas (1)
Evidence codes: IEP expression pattern; ISO sequence orthology

Genes annotated directly (14):
- DES (desmin): ISO PMID:10591032
- NOS3 (nitric oxide synthase 3): ISO PMID:17344190
- ACKR1 (atypical chemokine receptor 1 (Duffy blood group)): ISO PMID:24429330
- ARRB2 (arrestin beta 2): ISO PMID:22015551
- COL1A1 (collagen type I alpha 1 chain): ISO PMID:16428894
- ANGPT2 (angiopoietin 2): ISO PMID:18692629
- RBP4 (retinol binding protein 4): exacerbates, IEP PMID:33556944
- MMP9 (matrix metallopeptidase 9): ISO PMID:17398390 | treatment, ISO PMID:23924957
- TIMP4 (TIMP metallopeptidase inhibitor 4): ISO PMID:17398390
- VEGFA (vascular endothelial growth factor A): IEP PMID:10541235; ISO PMID:24626343
- MMP2 (matrix metallopeptidase 2): ISO PMID:17398390 | treatment, ISO PMID:23924957
- ACE (angiotensin I converting enzyme): ISO PMID:22768235 | treatment, ISO PMID:8386093
- FGF2 (fibroblast growth factor 2): IEP PMID:10541235
- ARRB1 (arrestin beta 1): ISO PMID:22015551

Further genes annotated to more specific terms (1):
KRIT1
